hepatic duct
Mus musculus, Alliance of Genome Resources curated wild-type expression

Identifier: EMAPA:16843
Parent terms: part of liver and biliary system
Child terms with annotated genes: hepatic duct extrahepatic part (3); hepatic duct intrahepatic part (1)
Aspect: anatomical structure

Genes expressed here (9):
- Abcb10 (ATP-binding cassette, sub-family B member 10): (TS21, RNA in situ) PMID:10835348
- Cys1 (cystin 1): (TS22, RNA in situ) PMID:19850956
- Fastkd5 (FAST kinase domains 5): (TS23, RNA in situ) PMID:21267068
- Lyz1 (lysozyme 1): (TS23, RNA in situ) PMID:21267068
- Phlda1 (pleckstrin homology like domain, family A, member 1): (TS23, RNA in situ) PMID:21267068
- Pkd1 (polycystin 1, transient receptor potential channel interacting): (TS27, immunohistochemistry) PMID:9140045
- Pkhd1 (polycystic kidney and hepatic disease 1): (TS23, RNA in situ) PMID:12191969
- Ppil1 (peptidylprolyl isomerase (cyclophilin)-like 1): (TS23, RNA in situ) PMID:21267068
- Prdx6 (peroxiredoxin 6): (TS23, RNA in situ) PMID:21267068

Further genes annotated to more specific terms (2):
- Cdh1 (cadherin 1)
- Pdx1 (pancreatic and duodenal homeobox 1)
